# abnormality of the genital system

Organism: Homo sapiens
Source: Harmonizome dataset GWASdb SNP-Phenotype Associations
Set type: phenotype
Association: gene-phenotype associations by manual GWAS curation
Measurement: genetic association by data aggregation from genome-wide association and other genetic association studies

An abnormality of the genital system. (Human Phenotype Ontology, HP_0000078)

Genes (1282):
HLA-DRA, MDGA2, ADAMTS19, PVALB, EPC1, MCM8, KITLG, IL23R, TMEM150B, TSBP1, KLK3, NOTCH4, LPP, UIMC1, ERBB3, STAT4, TERT, DMRT1, HNF1B, THADA, TIPARP, ATG16L1, CLPTM1L, ZGPAT, BRSK1,
MSMB, TNXB, ATF7IP, BLTP1, FSHR, BTNL2, CFB, SOX5, CSMD1, AOPEP, ITGAM, ZFAT, BAK1, HLA-F-AS1, PRRC2A, DENND1A, PTPRD, ITGA6, YAP1, HELQ, LRP1B, OTUD3, HMGA2, DGKK, ATXN2,
LHCGR, FHIT, HLA-DPA1, GLIS3, KLKP1, BAG6, PRIM1, SLC45A3, SYCP2L, TAP2, DSCAML1, TNRC6B, MCCD1, CARINH, MAD1L1, RGS17, ZNF652, EEFSEC, PARD3B, SP140, CDK2, CACNA2D3, SGCD, EHMT2, CADM2,
CLEC16A, RHBDL2, HLA-DMB, C2, NAA25, CD58, NKX2-3, KIAA1217, LIN28B, CDH13, ETS1, MST1, GRM7, GRIN2B, NSF, ZNF483, KCNMA1, CTSH, JAZF1, HLA-DQA2, TRAPPC9, NLRP11, BANK1, RMDN2, HLA-DQB2,
PDLIM5, IL13, HLA-DRB4, EVI5, TAGAP, ASH2L, AOX2P, ELMO1, ERBB4, ASTN2, SLC44A4, FARP2, ACOXL, FERMT2, TLK1, NTM, RELN, BABAM1, TRAF1, TNFRSF1A, MAGI1, HAGLR, DAB1, IRF4, PTK2,
TNFSF14, MACROD2, SMAD3, AHI1, RXRG, CNTN5, NRG3, PRKG1, NCKAP5, SKOR2, TNPO3, CHSY1, LACC1, TTC7A, IL7R, SRGAP1, PTGFRN, PUS10, TNIP1, PDE3A, SIDT1, POLG, HLA-DQA1, AFM, RBFOX1,
TNFAIP3, GSDMB, CDKAL1, BRIP1, CCHCR1, HPGDS, CEP43, KCNN3, FRMD4A, MMEL1, LINC00336, FNDC4, RFX6, INTS2, ITPR3, MLPH, SLC9A9, CDH4, PVT1, BET1L, BNC2, BACH2, RFWD3, CTIF, GRIK1,
PRKN, CDKN2B-AS1, DOCK1, TDRKH, VCAN, ANKRD55, CD86, SIRPG, IL2RA, HLA-DMA, CCR6, CELSR1, CD69, IFIH1, MDM4, CALCR, GLI2, CELA2A, MALRD1, PRKD2, ROBO1, CYP24A1, FAT1, PCSK5, CRACD,
SLC51A, CNNM3, CLSTN2, PHACTR2, CLPB, METTL1, CDSN, VWDE, NRG1, ARHGEF10, ZFAND4, FARP1, CNTNAP2, PSORS1C1, POU5F1, CTLA4, EBF2, SMAD6, SLC14A2, PCDH9, APP, TDRD3, CCDC85A, KLHL32, PTPRJ,
CPS1, LINGO2, CEP112, EYS, IFNLR1, CENPE, CBLB, SHROOM2, STAT3, NDFIP1, UNC13C, PKHD1, PTPN2, TNFSF15, PDE11A, TCF19, PLEKHM1, KSR2, SKAP1, KIF1B, SLC30A7, FRMD5, SUPT3H, NALF1, SLC24A3,
MAP2, ARFGEF1, SHLD1, GALNT1, RYR2, AIG1, EGFR, VTI1A, RNF5, BRD2, TRIM8, NCOA5, DYSF, SPRED2, SLC22A3, HAPLN1, CACNA1C, CHMP4C, RBMS3, EXO1, PPT2, CHST11, ANKFN1, TPK1, NRXN3,
CHD9, ADAMTSL3, PXDNL, ZNF385D, CYP2C8, BMPR1B, ZMIZ1, CADM1, LMTK2, MCM3AP, STAT2, MOBP, LOC100506459, SPMIP2, ITLN1, USP45, PAX2, SLX9, LHPP, ALPK3, FGF12, LPA, RPS6KA2, KCNJ3, DEUP1,
SDHAF3, SNTG1, PRR16, MCTP1, INAVA, AGAP2, LOC100289473, HORMAD2, ATXN2L, TLL1, SBNO2, DHX16, ICOSLG, DCLK1, MEMO1, LINC00540, ARMC8, AGER, SLIT3, LINC00578, WNT4, CD247, MALT1, TIMMDC1, CTNNA2,
USP8, DNM3, PTPRM, SEZ6L, SRD5A3, EIF3E, C6orf89, ASS1, FBLN1, ESRRG, TFEC, COL13A1, NGEF, LDB2, ARHGEF3, ZBTB20, AGBL1, IGF2, CD6, NPHS2, PPM1E, NEDD4L, TBC1D22A, SLC8A1, MACROD1,
LIMCH1, GBA3, DOP1A, PHRF1, KIF13B, MAPK1, DKKL1, ZNF767P, SKAP2, HS6ST3, CDH12, ICOS, RNASEL, CRTC1, GREB1, HLA-DPB1, SCHIP1, PCDH15, SORCS1, AKNAD1, SERPINB11, HS3ST4, GARIN1B, LOC339862, UMODL1,
ABCC11, COL18A1, COL25A1, PXK, MED13, TGFBR3, WWOX, PLEK, GAB2, EHBP1, ARMC2, WHRN, ARHGAP31, ATP6V1E1, TMEM132D, LOC728755, LUZP2, SBF2, UBE2W, ASPA, IQCJ, KCNB1, LAMA2, ELOVL6, CD40,
ANKS1B, ROBO2, FAT4, GALNTL6, CCDC174, TMEM165, NKAIN3, LYN, SCUBE1, ITGB2, CFAP61, SAMD3, FAM111B, KLK2, KIF16B, PDZRN3, MICOS10-NBL1, SPATA2, DCAF4, FAM163A, MPV17L2, CLIC5, NUP160, INSR, SPTBN1,
LRP5L, KMO, SCN3A, CSPP1, MAN2B2, LINC01621, PADI3, CLECL1, CFAP299, CD226, SLIT1, CD38, FGF6, BEGAIN, ERC2, ENTREP2, PELP1, SNAP25, ATXN1, IRAK3, NXPH1, MERTK, OSBPL1A, ABCC5, FRMD6,
TRIM66, SGK1, SNCA, SEMA3E, TOX, ARHGAP15, CLOCK, TRMT9B, NLGN1, NKAIN2, PRKCB, C6orf15, ADAD1, BABAM2, E2F5, PITX1, UBASH3A, ZBTB38, RBM6, CIMAP1B, BATF, SLC15A2, MLLT10, UCK2, NBEA,
ZNF423, CTNNA3, MAGED1, CTNND2, GRID2, METAP1D, ZFP90, KLHDC8B, LOC100506047, SLC25A44, FTO, GRHL1, MLANA, ALK, IL17REL, FGF10, MACIR, SCFD2, FAM107A, ITGA4, PRDM14, NUSAP1, KDM3B, PAK5, SASH1,
MICAL3, LOXHD1, PHF21A, DOCK2, DSCAM, HLA-F, FOXP4, LDAH, RPS6KB1, KPNA3, GALNT12, ANKLE1, MANBA, CEP152, ZBTB46, AKT3, KLK15, ANKRD44, SLCO5A1, HSPA1L, FGD6, CACHD1, WHR1, HARS1, IK,
CTBP2, EPS15L1, GNA12, MGAT5, OLFM2, BANP, PALLD, FGD5, SKIC2, CTNNBL1, PNP, HCG22, HACE1, ADGRA2, ECE2, PRKRA, GLB1, SRA1, RBFOX3, DCT, SPEF2, CYP19A1, LOC100294145, VEZT, NELFE,
SPOCK1, PLCL1, SAE1, TEX14, NBAS, CLINT1, IRF8, BOLL, TLE4, AK5, SUMF1, PCDHA4, MSH5, SLX4, MPHOSPH9, UPF2, ACKR1, MYNN, SNHG28, TMEM39A, MOB3B, AKAP6, MAPK4, PCDHA7, PCDHGA2,
CLDN11, RORA, FLJ45872, PCDH11X, IL33, SYK, MARCO, GPC5, VAV2, PVR, BAIAP2L1, KIF21B, GRB10, DNAH12, NPR3, RNASE9, ZNF433, PDE1C, TACR3, ESR2, ZNF385B, ZRANB1, TRIM31, ANAPC4, ATRNL1,
KANK1, ADD2, AKAP9, COQ10B, MUCL3, OR9Q1, TRAF3IP2-AS1, LINC01551, PDZRN4, ASAP1, EVC, CTDSPL, ANK2, B3GALNT1, LOC643623, IQCH, FLJ32955, KIRREL3, LEKR1, TSEN2, CFTR, DNAJB11, APBB3, PIEZO2, ZNF607,
CDK14, CALD1, SHISA9, ADGRL2, RFTN2, PCDHGA1, RAPGEF5, LOC63930, FCRL3, RPL5, RREB1, DYNC1H1, NRXN1, FLVCR2, MOG, PCDHA6, HTR4, PCDHA1, CCDC178, ABLIM1, TRIM2, TMTC2, AGAP1, CHST12, PLCL2,
ALPK2, TNC, EGFL6, ZNF280B, ANXA13, CRACR2A, C1GALT1, CARMIL1, FHOD3, MKKS, RARS1, TIAM1, DMC1, TOGARAM2, SPATA16, ZFHX4, EPHA10, SGIP1, LIPG, KIF13A, FAM124A, ZHX3, ANTXR1, F13B, USP10,
YWHAG, APBA2, MET, RNF44, BIK, AXDND1, DNAH10, LILRB4, OPCML, TG, ADGRF2P, GTPBP1, PLEKHA7, FYCO1, ARHGAP35, PCDHA2, KPNB1, IL12A, KAT2B, NKX2-1, LOC100506023, GPR75-ASB3, DTNB, OR56A4, ADAM12,
LINC00189, POPDC3, SAMD12, POU2F3, SYNE1, PDE1A, PHF2P1, DCC, DDX39B, AKAP13, IMMP2L, HSDL1, ABCC1, ESR1, TOP1, ETV6, ZC3HAV1, FLJ40288, CDH18, PCDH7, CNTN4, DIPK1A, MYO16, DLGAP2, DAPP1,
IL16, TRIM10, HDAC9, OGFRL1, FRMD8, SDCBP2, TRMT2A, SF3B1, NXN, CPED1, TTC23, PRDM5, LHFPL3, TBC1D4, GALNT10, HSP90AA6P, CLDN14, POFUT3, RNF213, GIMAP8, PCSK6, TNKS, ATG14, RYR1, PALS1,
EFNA5, IQSEC3, DGKB, FN1, CCDC33, PPP2R2B, ITPR2, SMYD3, APBB1IP, MCTP2, CNDP2, LOC339975, METTL2A, SPINT1, MAP3K21, NTNG1, GPR149, CHN2, TSNARE1, BSG, DERA, DGKQ, MAN1B1, PRIM2, SUN2,
DPPA2, SLC26A3, PKIA, HEMK1, SHROOM3, LOC146513, EPSTI1, MAML3, ZMYND15, CYFIP1, GATC, DNMBP, ALDH1A2, FAM227B, TM7SF3, PLK3, EVA1A, HSD17B2, CD300A, TTYH1, RNF144B, DNAH6, KBTBD12, CASZ1, GALNT14,
LOC100507195, ITPR1, SHISAL2A, LMO7, GARIN2, NSD1, ZNF827, CASK, COL27A1, DAB2IP, CDK8, DYNC2H1, ENAM, UBASH3B, ABCC6, ALKBH6, ERG, LRRC4C, IRF2BP2, RAB3C, ANO2, PSORS1C2, ANKRD26P3, PGR, GALNT17,
BCAP29, MAP4K4, STX8, USH2A, MAGEB10, CLIP3, SUSD5, SLC6A3, GATA2, TNP2, PRICKLE1, KIF1A, FADS2, NOL8, PHACTR1, LOC388210, ST6GALNAC3, KIAA1671, CACNA2D1, CPVL, MUC22, CAPSL, PTCHD1-AS, NCOR2, DSE,
P3H2, SCARB1, DPF3, CPE, ANGPT1, TOGARAM1, DAZAP1, SLC9C2, PTPRG, RERE, PTPRO, PAQR5, HMCN2, GPA33, VIT, PEX5L, RHD, CLCN6, ARHGEF12, SPOCK3, ADARB2, KCNIP1, NELL1, MUC21, AIFM2,
SYN3, SP100, SECTM1, SNTA1, MCC, TMEM248, ZBTB7C, MYLK, CPNE4, CENPP, ZNF407, GPC6, LRRC41, BICC1, EGFLAM, EIF2B3, ARHGAP8, GTSF1, GDF3, AACS, RNF168, KCNQ1, FADS1, RNLS, FMN2,
CNBD1, SPON1, FAM13A, DPH6, RIN2, SPAG16, ADGRA3, ELAVL2, NAALADL2, FSTL5, ABLIM2, HERC2, FSTL4, TRIM26, EIF2S1, ASB3, TAFA5, LOC100288181, PELI2, FOXP1, MRPL23, CCSER1, CAMTA1, NRDC, APOM,
PRLR, DNAAF4, CFAP43, NEGR1, EPHB2, A2ML1, DENND4B, PTPRS, SLC8B1, PTPRK, PLXNA2, PTCH2, CNTN6, TMEM87A, TMEM258, TSPAN15, PPA2, HTT, OSBP2, BRD1, HDAC4, TNIK, ALG8, NCF4, IL6,
EPHA6, SFSWAP, LOC158435, RPS6KA1, PLXDC2, ARHGAP17, PPP3CA, ILRUN, RPE65, MYRF, ZFP69, NMRAL2P, FXYD3, LOC339166, IRAG1, MTUS2, AP1S3, IL7, CLASP2, RAB3B, FGG, SFMBT2, DCP2, DLG2, MAST4,
SELENOW, PGLYRP3, SCARA5, PKNOX2, HNRNPLL, GNAI1, PEBP4, NUDT3, RRP1B, PITPNM3, OSBPL5, RERG, GATAD2B, MIS18BP1, TNFSF10, ZFPM2, FGFR2, DOCK5, RGS7, ECM2, SLC39A1, PLPP3, CDH23, STK32C, TFAP2D,
PLEKHH2, LRP1, ARMC9, GFI1, LNX1, KDM4C, DGKI, FRY, TSPAN16, TMEM222, IRAK2, SGSM1, GRIK4, CEP128, GIMAP1-GIMAP5, NOL10, NAV2, TENM4, CENPM, AGPAT1, PADI2, CHODL, WDR72, COL4A2, RSPO2,
NPAS3, TTC4, BTNL8, DMPK, GABRB1, AADACL3, GADL1, ARHGAP42, PLD5, C1QB, MTMR3, MRPL47, ARID1A, SMAD7, ANK1, SERINC5, INSC, SUSD3, NEK11, ST8SIA6, SEMA5A, SORBS2, MARCHF1, CADPS2, NDFIP2,
FBXO32, MTHFR, TMEM183A, SPIDR, MROH2A, SCLT1, RAI1, UST, SEZ6, GALNT13, SLX4IP, LOC100287010, MYO3B, SLC35F4, LRRK1, MTUS1, ERN2, ADGRB3, LINC00687, ROBO4, RANBP1, TEX36, UNC5B, PLA2G4C, RAD21,
PUM2, ONECUT2, ICAM5, PTGER3, NOX4, PERP, PXMP4, IL17RC, DLGAP1, ICAM3, ONECUT3, XRN1, BBS12, GSTO1, ZNRF1, RALYL, NRP1, ARHGAP10, RIIAD1, NFASC, PDZD2, CDH11, ZNF831, TTYH2, PDCL2,
WNT3A, SRGAP3, SDK1, CHD2, FCHSD1, SH2D4B, FNDC3B, IL12RB2, ACER1, IFT81, APAF1, RAB30, IKBIP, EPHA4, TMPRSS4, IL18, NDUFA11, VCL, GRIN3A, ABCA8, POU6F1, ZFYVE1, ZRANB2-DT, SH2D7, SLC2A5,
BLOC1S5-TXNDC5, APBA1, CETN4P, TCF3, LRCH1, ABCB5, NPAP1, GNAO1, KCNH1, TAFA1, ATP2A2, CPM, SACS, WRN, HEG1, NUP98, ARHGAP22, PCSK2, MRO, GPAT3, RPTOR, STYK1, MAPK14, WDR26, TMEM167A,
GARNL3, ST3GAL4, NIN, AQP9, ARHGEF17, SLC35D4, BAHCC1, HUNK, GBP3, TEAD1, NTRK2, ADAM23, SPPL2A, SNX27, PRIMPOL, SPAG17, PTCRA, CDC42SE1, CDYL2, PDGFD, RNF141, PSAT1, MXD1, NFIA, HDGFL3,
CSMD2, TACC2, UBE2S, OPRD1, DAG1, DIAPH1, BMP6, ATP8A2, MR1, KCTD16, CYB5B, IGF2R, FRYL, NELL2, ADAMTS12, PDE4D, SLC44A3, PAX8, FASTKD4, FOXN3, CACNG3, CDHR3, LOC440600, IFNAR2, FBLIM1,
PRPF31, BTBD9, RUBCNL, MBD5, ATP8B4, LRRCC1, SERPINB9, SCOC, TUBA8, SMAGP, MAP3K6, KIAA0825, KLRB1, ZDHHC14, RGS5, RAD9B, RPSAP52, FAM216A, GLI3, SEMA6D, CYYR1, MED12L, SCN9A, FYN, AUTS2,
DROSHA, CAP2, OR51B5, TPRG1, FGF5, ESPNL, TTC12, HEATR1, RIC1, INTS9, GPN1, SLC35F3, CAMK2A, LINC01630, GAS2, SERPINI1, CYP2B6, CUL5, PANX1, CS, MYOM2, BDNF-AS, CACNG2, ARK2C, DNHD1,
SFXN1, DACH2, FMNL2, SND1, LOC145845, KCNMB4, PTPRT, STK39, PEX1, ALDH1B1, TLR10, MGC27382, VWF, EGF, ASCC2, THSD4, RNF103-CHMP3, PKD1L1, TNFRSF10B, R3HDM1, DISC1, GPR158, UAP1, C5orf22, ADAMTS9,
MYO5C, KCNG2, IL1RAPL1, TBX15, TMEM164, MLLT3, GLRA3

Link: http://jjwanglab.org/gwasdb/gwasdb2/gwasdb2/go_trait/HP:0000078
